microRNA set: LARGE2
Species: Homo sapiens
Database: miEAA, miRTarBase mature

microRNAs (1):
hsa-miR-877-5p
